GO term: hexose transmembrane transporter activity
Species: Canis lupus familiaris
Database: Gene Ontology annotations
Description: Enables the transfer of a hexose sugar, a monosaccharide with 6 carbon atoms, from one side of a membrane to the other.
Identifier: GO:0015149
Parent terms: is a monosaccharide transmembrane transporter activity
Child terms with annotated genes: fructose transmembrane transporter activity (4); galactose transmembrane transporter activity (2); hexose uniporter activity (1); hexose:proton symporter activity (2); fucose transmembrane transporter activity (2); D-glucose transmembrane transporter activity (21)
Aspect: molecular function
Evidence codes: IEA electronic annotation

Genes annotated directly: enables, IEA (9):
LOC489640, SLC2A1, SLC2A11, SLC2A2, SLC2A3, SLC2A4, SLC2A9, SLC45A1, SLC5A9

Further genes annotated to more specific terms (12):
SLC2A10 SLC5A1 SLC5A11 FDFT1 SLC5A4 SLC5A3 SLC5A2 LOC607647 SLC2A12 SLC5A10 SLC45A2 SLC2A8
